Organism: Homo sapiens
Source: Enrichr library Azimuth 2023
Set type: marker genes of a cell type
Resource: https://azimuth.hubmapconsortium.org/

Genes (9):
GATA2, GRAP2, HDC, IL18R1, KIT, SLC18A2, SLC24A3, SLC8A3, TPSB2

Gene set: Kidney-L2-Mast
